Disease: Dysuria
Species: Homo sapiens
Database: DisGeNET, all sources
UMLS: C0013428
Class: Sign or Symptom

Score 0.1 to 0.3 (14):
- AGXT (alanine--glyoxylate aminotransferase)
- APRT (adenine phosphoribosyltransferase)
- HLA-B (major histocompatibility complex, class I, B)
- HMBS (hydroxymethylbilane synthase)
- HPRT1 (hypoxanthine phosphoribosyltransferase 1)
- WFS1 (wolframin ER transmembrane glycoprotein)
- AIP (AHR interacting HSP90 co-chaperone)
- TMEM94 (transmembrane protein 94)
- IKZF1 (IKAROS family zinc finger 1)
- SPART (spartin)
- BNC2 (basonuclin zinc finger protein 2)
- GPR101 (G protein-coupled receptor 101)
- HOGA1 (4-hydroxy-2-oxoglutarate aldolase 1)
- CISD2 (CDGSH iron sulfur domain 2)

Score below 0.1, mostly text-mined (3):
- KLK3 (kallikrein related peptidase 3)
- ARID3B (AT-rich interaction domain 3B)
- PPM1K (protein phosphatase, Mg2+/Mn2+ dependent 1K)
